GO term: regulation of retrograde trans-synaptic signaling by endocanabinoid
Species: Rattus norvegicus
Database: Gene Ontology annotations
Description: Any process that modulates the frequency, rate or extent of retrograde trans-synaptic signaling by an endocannabinoid.
Identifier: GO:0099178
Parent terms: is a regulation of trans-synaptic signaling
Regulates: regulates retrograde trans-synaptic signaling by endocannabinoid
Aspect: biological process
Evidence codes: IEA electronic annotation; ISO sequence orthology; ISS sequence or structural similarity

Genes annotated directly (4):
- Abhd6 (abhydrolase domain containing 6, acylglycerol lipase): involved in, ISO
- Fabp5 (fatty acid binding protein 5): involved in, ISS; ISO
- Mgll (monoglyceride lipase): involved in, ISO
- Plcb1 (phospholipase C beta 1): involved in, IEA; ISO
